Organism: Saccharomyces cerevisiae S288C
Source: Gene Ontology annotations
Aspect: biological process
Evidence codes: IBA biological aspect of ancestor; IDA direct assay; IEA electronic annotation; IGI genetic interaction; IMP mutant phenotype; NAS non-traceable author statement

Genes annotated directly (9):
- GRC3 (polynucleotide 5'-hydroxyl-kinase): involved in, IMP PMID:23175604; IDA PMID:26638174; NAS PMID:26638174; IBA
- LAS1 (rRNA-processing protein LAS1): involved in, IMP PMID:23175604; IDA PMID:26638174; NAS PMID:26638174
- RAI1 (decapping nuclease): involved in, IDA PMID:26638174; NAS PMID:26638174
- RAT1 (ssRNA exonuclease RAT1): involved in, IDA PMID:26638174; NAS PMID:26638174
- RPL17A (60S ribosomal protein uL22 RPL17A): involved in, IGI with RPL17B PMID:23268442; IEA
- RPL17B (60S ribosomal protein uL22 RPL17B): involved in, IGI with RPL17A PMID:23268442; IEA
- RPL37A (60S ribosomal protein eL37 RPL37A): involved in, IGI with RPL37B PMID:23268442; IBA; IEA
- RPL37B (60S ribosomal protein eL37 RPL37B): involved in, IGI with RPL37A PMID:23268442; IBA; IEA
- TOM1 (E3 ubiquitin-protein ligase TOM1): involved in, IMP PMID:11238398

Complexes and other annotated entities (1):
- LAS1 RNA processome complex: involved in, NAS PMID:26638174

GO term: cleavage in ITS2 between 5.8S rRNA and LSU-rRNA of tricistronic rRNA transcript (SSU-rRNA, 5.8S rRNA, LSU-rRNA)
Endonucleolytic cleavage within ITS2 between the 5.8S rRNA and the LSU-rRNA of an rRNA molecule originally produced as a tricistronic rRNA transcript that contained the Small SubUnit (SSU) rRNA, the 5.8S rRNA, and the Large SubUnit (LSU) rRNA, in that order, from 5' to 3' along the primary transcript.
Identifier: GO:0000448
Synonyms: cleavage in ITS2 of tricistronic rRNA transcript to separate 5.8S and LSU rRNAs (SSU-rRNA, 5.8S rRNA, LSU-rRNA)
Parent terms: is a endonucleolytic cleavage of tricistronic rRNA transcript (SSU-rRNA, 5.8S rRNA, LSU-rRNA); part of maturation of LSU-rRNA from tricistronic rRNA transcript (SSU-rRNA, 5.8S rRNA, LSU-rRNA); part of maturation of 5.8S rRNA from tricistronic rRNA transcript (SSU-rRNA, 5.8S rRNA, LSU-rRNA)
